Organism: Rattus norvegicus
Source: Rat Genome Database disease ontology annotations
Evidence codes: ISO sequence orthology

Genes annotated directly (1):
- Zfp335 (zinc finger protein 335): ISO from OMIM; ISO from ClinVar PMID:18414213

Disease: primary autosomal recessive microcephaly 10
A primary autosomal recessive microcephaly that has material basis in homozygous or compound heterozygous mutation in the ZNF335 gene on chromosome 20q13.
Identifier: DOID:0070294
Synonyms: MCPH10; MICROCEPHALIC PRIMORDIAL DWARFISM DUE TO ZNF335 DEFICIENCY; ZNF335-RELATED CONDITION
Parent terms: is a autosomal recessive primary microcephaly
